RASA2 (Homo sapiens): relations recorded in MSigDB transcription factor motif sets

RASA2 has its expression controlled by ETS1; ETS2; HNF1A; VSX1.